Set: calcium ion homeostasis
Species: Homo sapiens
Database: Harmonizome dataset GO Biological Process Annotations 2015
Description: Any process involved in the maintenance of an internal steady state of calcium ions within an organism or cell. (Gene Ontology, GO_0055074)
Link: http://amigo.geneontology.org/amigo/term/GO:0055074
Set type: biological process

Genes (283):
ABL1 ABL2 ADCYAP1 ADM ADRA1A AGTR1 ANK2 ANXA7 APOE APP ATP13A4 ATP1A2 ATP1B1 ATP2A1 ATP2A2 ATP2B2 ATP2B4 ATP2C1 ATP6V1B1 AVP AVPR1A AVPR1B BAK1 BAX BCAP31
BCL2 BDKRB1 BDKRB2 C1QTNF1 C3AR1 C5 C5AR1 CACNA1A CACNA1C CACNA1F CACNB4 CALB1 CALB2 CALCA CALCB CALR CAMK2D CASR CAV1 CAV3 CCDC47 CCKAR CCKBR CCL1 CCL11
CCL13 CCL14 CCL15 CCL19 CCL2 CCL21 CCL23 CCL28 CCL3 CCL5 CCL7 CCL8 CCR1 CCR10 CCR2 CCR3 CCR4 CCR5 CCR6 CCR7 CCR8 CCR9 CD24 CD38 CD40
CD52 CD55 CDH23 CHERP CHRM2 CHRNA10 CHRNA9 CIB2 CLN3 CNGB1 CRHR1 CSRP3 CUL5 CXCL12 CXCL13 CXCR2 CXCR3 CXCR4 CYP27B1 CYSLTR1 DDIT3 DISC1 DLG4 DMPK DRD1
DRD2 DRD3 DRD4 DRD5 EDN1 EDN2 EDN3 EDNRA EDNRB ELANE EPHX2 ERO1A ESR1 F2 F2R F2RL1 FAM20A FGF2 FIS1 FKBP1A FKBP1B FXYD1 GALR1 GALR2 GCK
GCM2 GHRL GIPR GJA1 GLP1R GNA13 GNA15 GNAT2 GNB1 GNG3 GPER1 GPR12 GPR3 GPR6 GRIK2 GRIN1 GRINA GRM1 GTF2I HCRT HERPUD1 HEXB HRC HRH3 HRH4
HTR2A HTR2B HTR2C IBTK IL2 IMMT INPP4B ITGB1 ITPR1 ITPR3 JAK2 JPH1 JPH2 JPH3 JPH4 KCNA5 KCNK3 KDR KEL KL KNG1 LCK LPAR1 LPAR2 LPAR3
LRP6 MCHR1 MCOLN1 MCU MCUB MCUR1 MICU1 MICU2 NMB NMUR2 NOL3 NPFF NPTN NPY2R OPRL1 OXT OXTR P2RX7 P2RY1 P2RY4 PDE6A PDE6B PDGFRA PIK3CB PIK3CG
PKD1 PKD2 PKHD1 PLA2G6 PLCE1 PLCG2 PLN PML PRKACA PRKCA PRKCB PRKCE PROK2 PSEN1 PSEN2 PTGER3 PTH PTH1R PTK2B PTPRC PVALB RAP1GDS1 RGN RIC3 RMDN3
RXFP3 RYR1 RYR2 RYR3 S100A14 S1PR1 S1PR3 S1PR4 SAA1 SLC24A2 SLC24A4 SLC25A27 SLC30A1 SLC35G1 SLC8A1 SLC8A3 SLC8B1 SMDT1 SNCA STC1 STC2 STIM2 STOML2 SV2A SYPL2
TAC1 TACR1 TBXA2R TFAP2B TGFB1 TGM2 TMBIM6 TMEM165 TMEM64 TMTC2 TNFSF11 TNNI3 TPCN2 TPT1 TRDN TRIM24 TRPC1 TRPC4 TRPC5 TRPC6 TRPC7 TRPM1 TRPM8 TRPV4 TRPV5
UTS2 UTS2R VAPB VDR WFS1 XCL1 XCR1 XK
